DNA-templated transcription
Candida parapsilosis CDC317, Gene Ontology annotations

The synthesis of an RNA transcript from a DNA template.

Identifier: GO:0006351
Synonyms: DNA-dependent transcription; transcription, DNA-dependent; transcription, DNA-templated
Parent terms: is a RNA biosynthetic process; part of gene expression
Child terms with annotated genes: DNA-templated transcription initiation (39); DNA-templated transcription termination (5); DNA-templated transcription elongation (5); transcription by RNA polymerase I (7); transcription by RNA polymerase II (29); transcription by RNA polymerase III (14); mitochondrial transcription (1)
Aspect: biological process
Evidence codes: IEA electronic annotation

Genes annotated directly: acts upstream of or within, IEA (63):
- ARO80 (Aro80p)
- ASG1 (Asg1p)
- CAT8 (DNA-binding transcription factor)
- CPAR2_101250 (uncharacterized protein)
- CPAR2_103850 (uncharacterized protein)
- CPAR2_106770 (transcription elongation factor DST1)
- CPAR2_107840 (Zn(II)2Cys6 transcription factor)
- CPAR2_107870 (DNA-directed RNA polymerase III subunit)
- CPAR2_109360 (DNA-directed RNA polymerase II subunit RPB2)
- CPAR2_110260 (DNA-directed RNA polymerase III core subunit)
- CPAR2_201310 (DNA-directed RNA polymerase core subunit)
- CPAR2_204010 (chromatin-remodeling ATPase)
- CPAR2_204540 (DNA-directed RNA polymerase III core subunit)
- CPAR2_210620 (fungal specific transcription factor domain-containing protein)
- CPAR2_211150 (DNA-directed RNA polymerase I subunit)
- CPAR2_214110 (TFIIH/NER complex subunit)
- CPAR2_300380 (DNA-directed RNA polymerase III subunit)
- CPAR2_301200 (uncharacterized protein)
- CPAR2_302190 (TFIIH/NER complex subunit)
- CPAR2_303230 (uncharacterized protein)
- CPAR2_401480 (Zn(II)2Cys6 transcription factor)
- CPAR2_401530 (DNA-directed RNA polymerase core subunit)
- CPAR2_404980 (uncharacterized protein)
- CPAR2_405260 (uncharacterized protein)
- CPAR2_405270 (uncharacterized protein)
- CPAR2_406490 (DNA-directed RNA polymerase II core subunit)
- CPAR2_500440 (DNA-directed RNA polymerase II core subunit)
- CPAR2_501570 (Zn(II)2Cys6 transcription factor)
- CPAR2_704370 (Zn(II)2Cys6 transcription factor)
- CPAR2_800170 (DNA-directed RNA polymerase III subunit)
- CPAR2_800660 (DNA-directed RNA polymerase I subunit)
- CTA7 (Cta7p)
- CTF1 (Ctf1p)
- DAL81 (Dal81p)
- FGR27 (Fgr27p)
- GLK1 (glucokinase)
- HAL9 (Hal9p)
- HIR1 (Hir1p)
- MRR1 (Mrr1p)
- MRR2 (Mrr2p)
- PPR1 (Ppr1p)
- PUT3 (Put3p)
- RPA12 (DNA-directed RNA polymerase I core subunit)
- RPA135 (DNA-directed RNA polymerase I core subunit)
- RPA190 (DNA-directed RNA polymerase I core subunit)
- RPB11 (DNA-directed RNA polymerase II core subunit)
- RPB7 (DNA-directed RNA polymerase II subunit)
- RPB8 (DNA-directed RNA polymerase core subunit)
- RPC11 (DNA-directed RNA polymerase III core subunit)
- RPC19 (DNA-directed RNA polymerase core subunit)
- RPC40 (DNA-directed RNA polymerase core subunit)
- RPO21 (DNA-directed RNA polymerase II subunit RPB1)
- RPO26 (DNA-directed RNA polymerase core subunit)
- RPO41 (DNA-directed RNA polymerase)
- SEF1 (Sef1p)
- STB5 (Stb5p)
- SUC1 (transcription factor)
- TAC1 (Tac1p)
- TEA1 (Tea1p)
- ZCF10 (Zcf10p)
- ZCF13 (Zcf13p)
- ZCF30 (Zcf30p)
- ZCF38 (Zcf38p)

Further genes annotated to more specific terms (43):
BRF1, CPAR2_101930, CPAR2_108750, CPAR2_202430, CPAR2_204530, CPAR2_205190, CPAR2_206330, CPAR2_207040, CPAR2_209890, CPAR2_212200, CPAR2_303050, CPAR2_400480, CPAR2_400650, CPAR2_401940, CPAR2_403970, CPAR2_406780, CPAR2_502440, CPAR2_502530, CPAR2_601500, CPAR2_700760, CPAR2_801540, CPAR2_802960, CPAR2_803330, CPAR2_805660, CPAR2_808600,
ELA1, GCN5, MED19, MED8, PZF1, RPA34, RPB4, RPC31, RPC53, RRN11, SPT5, SPT6, SUA71, TAF4, TAF60, TBP1, TFA1, TFC4
